BNIPL (Homo sapiens): relations recorded in curated interaction databases

BNIPL interacts with ARHGAP1 (BIND/BioGRID/HPRD) [PMID 11741952, 12901880]; BCL2 (BIND/BioGRID/HPRD) [PMID 12901880]; BCL2L1 (BioGRID) [PMID 12901880]; BNIP2 (BIND/BioGRID/HPRD) [PMID 11741952, 12901880]; FKBP8 (BioGRID) [PMID 21988832]; GFER (BIND/BioGRID/HPRD) [PMID 12681488, 21988832]; MIF (BIND/BioGRID/HPRD) [PMID 12681488, 21988832]; NME2 (BioGRID) [PMID 21988832]; PXDN (BioGRID) [PMID 21988832]; PYCR1 (BioGRID) [PMID 21988832]; RECQL5 (BioGRID) [PMID 21988832]; RHOU (BioGRID) [PMID 26598620]; SNAPIN (BioGRID) [PMID 21988832].